microRNA set: C1orf43
Species: Homo sapiens
Database: miEAA, NPInter precursor

microRNAs (5):
- hsa-mir-150
- hsa-mir-32
- hsa-mir-320a
- hsa-mir-6838
- hsa-mir-98
